Organism: Homo sapiens
Source: Harmonizome dataset Pathway Commons Protein-Protein Interactions
Set type: interacting protein
Association: protein-protein associations from low-throughput or high-throughput protein-protein interaction data
Measurement: association by data aggregation

Genes (1):
- GAL (galanin and GMAP prepropeptide)

Gene list: GALR1
galanin receptor 1. The neuropeptide galanin elicits a range of biological effects by interaction with specific G-protein-coupled receptors. Galanin receptors are seven-transmembrane proteins shown to activate a variety of intracellular second-messenger pathways. GALR1 inhibits adenylyl cyclase via a G protein of the Gi/Go family. GALR1 is widely expressed in the brain and spinal cord, as well as in peripheral sites such as the small intestine and heart. [provided by RefSeq, Jul 2008] (NCBI Entrez Gene Database, 2587)
Link: http://www.ncbi.nlm.nih.gov/gene/2587
